# HP_MUSCLE_FIBER_ATROPHY

Organism: Homo sapiens
Source: MSigDB 2026.2.Hs, Human Phenotype Ontology

Muscle fiber atrophy

Members (77):
MUSK, SORD, ACTN2, POLG, CNBP, TRAPPC11, PNPT1, ATP13A2, TRMT2B, HEXB, SPTLC2, PLOD1, TARDBP, EMD, SIGMAR1, SYNE1, SARS2, TK2, TPM2, RCC1, COL13A1, ANO5, MAP3K20, FASTKD5, BAG3,
RYR1, GNE, ALDOA, FUS, LAMA2, MYH7, ACTA1, MT-CO3, ERLIN1, TOP3A, LPIN1, ORAI1, ALG14, TRIP4, SYNE2, COLQ, SELENON, TTN, OBSCN, LMNA, LAMB2, CHRNE, UBQLN2, HNRNPA2B1, CHRNA1,
GYS1, GOLGA2, HNRNPK, RRM1, VPS13A, HSPB8, SPTLC1, ADGRG6, MYL2, UNC13A, IFIH1, ALS2, FHL1, SPTBN4, CASQ1, SPG11, DNM1L, STAC3, STIM1, TPM3, MT-CO1, TMEM43, GFPT1, CHAT, ITGA7,
CPT2, HACD1

Exact source: HP:0100295
